# Ras palmitoyltransferase activity

Organism: Mus musculus
Source: Gene Ontology annotations
Aspect: molecular function
Evidence codes: IEA electronic annotation; ISO sequence orthology; ISS sequence or structural similarity

Catalysis of the reaction: palmitoyl-CoA + protein-cysteine = S-palmitoyl protein + CoA, specific for Ras proteins.

Genes annotated directly (1):
- Zdhhc9 (zinc finger, DHHC domain containing 9): enables, ISS; IEA; ISO

Identifier: GO:0043849
Synonyms: Ras protein acyltransferase activity
Parent terms: is a protein-cysteine S-palmitoyltransferase activity
